Mfap1a
Mus musculus, miEAA, miRTarBase mature

microRNAs (9):
mmu-miR-3572-3p mmu-miR-3470a mmu-miR-339-5p mmu-miR-10b-5p mmu-miR-10a-5p mmu-miR-706 mmu-miR-290a-5p mmu-miR-292a-5p mmu-miR-686
